GO term: uracil DNA N-glycosylase activity
Species: Pseudomonas aeruginosa PAO1
Database: Gene Ontology annotations
Description: Catalysis of the cleavage of the N-C1' glycosidic bond between the damaged DNA base and the deoxyribose sugar, releasing a free base and leaving an apyrimidinic (AP) site. Enzymes with this activity recognize and remove uracil bases in DNA that result from the deamination of cytosine or the misincorporation of dUTP opposite an adenine.
Identifier: GO:0004844
Synonyms: uracil-DNA glycosylase activity
Parent terms: is a deaminated base DNA N-glycosylase activity
Aspect: molecular function
Evidence codes: IBA biological aspect of ancestor; IEA electronic annotation

Genes annotated directly (1):
- ung (uracil-DNA glycosylase): enables, IEA; IBA
